glycolytic process
Nakaseomyces glabratus CBS 138, Gene Ontology annotations

The chemical reactions and pathways resulting in the breakdown of a carbohydrate into pyruvate, with the concomitant production of a small amount of ATP and the reduction of NAD(P) to NAD(P)H. Glycolysis begins with the metabolism of a carbohydrate to generate products that can enter the pathway and ends with the production of pyruvate. Pyruvate may be converted to acetyl-coenzyme A, ethanol, lactate, or other small molecules.

Identifier: GO:0006096
Parent terms: is a pyruvate metabolic process; is a generation of precursor metabolites and energy; is a carbohydrate catabolic process; is a pyridine nucleotide catabolic process; is a ADP catabolic process; is a ATP metabolic process; is a nicotinamide nucleotide metabolic process; part of aerobic respiration
Child terms with annotated genes: glycolytic process through fructose-6-phosphate (2)
Aspect: biological process
Evidence codes: IEA electronic annotation

Genes annotated directly: acts upstream of or within, IEA (8):
- CAGL0E05610g
- CAGL0I05698g
- CAGL0K01705g
- CAGL0K11297g
- FBA1 (fructose-bisphosphate aldolase FBA1)
- GLK1
- GND1 (phosphogluconate dehydrogenase (decarboxylating) GND1)
- PGI1 (glucose-6-phosphate isomerase)

Further genes annotated to more specific terms (1):
- TPI1 (triose-phosphate isomerase TPI1)
